GO term: selenocysteine insertion sequence binding
Species: Rattus norvegicus
Database: Gene Ontology annotations
Description: Binding to a selenocysteine insertion sequence (SECIS), a regulatory sequence within mRNA which directs incorporation of a selenocysteine at a stop codon (UGA) during translation.
Identifier: GO:0035368
Synonyms: SECIS binding
Parent terms: is a mRNA binding
Aspect: molecular function
Evidence codes: IBA biological aspect of ancestor; IDA direct assay; IEA electronic annotation; ISO sequence orthology

Genes annotated directly (5):
- Eif4a3 (eukaryotic translation initiation factor 4A3): enables, IDA PMID:19716792; IDA PMID:21685449
- Secisbp2l (SECIS binding protein 2-like): enables, IEA
- Eefsec (eukaryotic elongation factor, selenocysteine-tRNA-specific): enables, IEA; ISO
- Nucleolin (nucleolin multifunctional protein): enables, IDA PMID:20385601
- Secisbp2 (SECIS binding protein 2): enables, IDA PMID:10464275; IDA PMID:15821744; IEA; IBA; 1 more
